# PMC2587278__F1

Organism: Homo sapiens
Source: Harmonizome dataset PFOCR Pathway Figure Associations 2023
Set type: pathway

Oxidative and alkylation DNA damage is effectively repaired by the DNA BER pathway (Pathway Figure Optical Character Recognition, )

Genes (7):
- EGR1 (early growth response 1)
- HIF1A (hypoxia inducible factor 1 subunit alpha)
- HLF (HLF transcription factor, PAR bZIP family member)
- MPG (N-methylpurine DNA glycosylase)
- NEIL1 (nei like DNA glycosylase 1)
- OGG1 (8-oxoguanine DNA glycosylase)
- TG (thyroglobulin)

Study: PMC2587278
Link: https://pfocr.wikipathways.org/figures/PMC2587278__F1.html
